Organism: Homo sapiens
Source: miEAA, miRPathDB GO Biological process mature

microRNAs (12):
hsa-miR-1229-3p, hsa-miR-125a-5p, hsa-miR-133a-5p, hsa-miR-149-5p, hsa-miR-34a-3p, hsa-miR-410-3p, hsa-miR-4278, hsa-miR-548e-5p, hsa-miR-615-3p, hsa-miR-625-3p, hsa-miR-744-5p, hsa-miR-877-3p

microRNA set: mRNA stabilization
